# Craniofacial Microsomia 2

Organism: Homo sapiens
Source: Rat Genome Database disease ontology annotations
Evidence codes: IAGP association of genotype and phenotype

A craniofacial microsomia caused by homozygous or heterozygous mutation in the FOXI3 gene on chromosome 2p11.

Genes annotated directly (1):
- FOXI3 (forkhead box I3): IAGP from ClinVar; IAGP from OMIM; IAGP from ClinVar PMID:25741868; 1 more

Identifier: DOID:9007962
Synonyms: CFM2; FOXI3-RELATED CONDITION
Parent terms: is a Mandibulofacial Dysostosis
